# negative regulation of citrulline biosynthetic process

Organism: Sus scrofa
Source: Gene Ontology annotations
Aspect: biological process
Evidence codes: IEA electronic annotation

Any process that stops, prevents or reduces the frequency, rate or extent of citrulline biosynthetic process.

Genes annotated directly (1):
- ATP2B4 (ATPase plasma membrane Ca2+ transporting 4): involved in, IEA

Identifier: GO:1903249
Synonyms: down regulation of citrulline anabolism; down regulation of citrulline biosynthesis; down regulation of citrulline biosynthetic process; down regulation of citrulline formation; down regulation of citrulline synthesis; down-regulation of citrulline anabolism
Parent terms: is a negative regulation of small molecule metabolic process; is a regulation of citrulline biosynthetic process; is a negative regulation of amino acid biosynthetic process
Regulates: negatively regulates L-citrulline biosynthetic process
